Arfrp1
Mus musculus, miEAA, miRTarBase mature

microRNAs (4):
- mmu-miR-26a-5p
- mmu-miR-26b-5p
- mmu-miR-329-3p
- mmu-miR-362-3p
